Organism: Homo sapiens
Source: miEAA, miRPathDB GO Biological process mature

microRNAs (24):
- hsa-miR-495-3p
- hsa-miR-140-5p
- hsa-miR-199a-5p
- hsa-miR-487b-3p
- hsa-miR-744-5p
- hsa-miR-125a-5p
- hsa-miR-29b-3p
- hsa-miR-296-5p
- hsa-miR-34c-3p
- hsa-miR-4791
- hsa-miR-21-5p
- hsa-miR-204-5p
- hsa-miR-185-5p
- hsa-miR-429
- hsa-miR-206
- hsa-miR-101-3p
- hsa-miR-203a-3p
- hsa-miR-34b-5p
- hsa-miR-4693-5p
- hsa-miR-33a-5p
- hsa-miR-34a-3p
- hsa-miR-145-5p
- hsa-miR-3201
- hsa-miR-135a-5p

microRNA set: positive regulation of mesenchymal cell proliferation
